Transcription factor: ZEB1 (zinc finger E-box binding homeobox 1)
Species: Homo sapiens
Database: ChEA3, ARCHS4 co-expression library
Content: the 300 genes whose expression follows the factor's most closely across public RNA-seq samples

Co-expressed genes (300):
ING2, RAET1L, C1QL1P1, ARSL, CES1P1, DYNC1LI2, VNN3P, ULBP2, TIMM10, RPS6KA2, DRAM2, RNF175, SEPTIN11, DNASE1, EPPIN, PHLDB1, DYRK4, TCF12, MPRIPP1, QKI, PYY, ABCA8, ARHGAP21, ARL17A, ZNF280D,
MYLK3, PTPRZ1, DSEL, CCND2, SGCB, HMGN1P7, RGR, CALD1, DDR2, APBB2, SUMO2P14, EDNRA, F11R, REV3L, PALLD, JAM3, RBMS3, DCLK2, SEPTIN7, TMEM47, LAMA4, DLC1, AP1M2, LAMA2, SRPK3,
KIF1B, TTC3, PCGF6, LRRC74B, LRRC17, TCF4, MPDZ, MAP2, MARCKS, CMC2, FCRL5, PCDH18, DDHD1, JAM2, PRRX1, SPARC, POU3F2, NCAM1, PABPC1P13, LSR, CDH11, ANTXR1, RYR1, PACRGL, KIAA0408,
DST, ILDR2, ETV1, TUBA1A, RILPL1, INTU, SLC35F1, PJA2, APC, SEMA5A, PTPRG, INSL6, OAZ1, ESRP1, MAP4K4, WSCD1, TRIB2, SNRPB, CFL2, SPINT1, PTN, FOXG1, ZCCHC24, SGCD, EVI5,
NEXN, PFN1, ZNF37BP, ADAMTS6, DUX4L27, ADAMTS5, VAMP8, MACF1, NOVA1, SYT11, ZNF37A, DSG2, PDGFRB, RUFY3, SYNGR2, SPAG9, TEAD1, RBFOX2, CACNA2D1, MAP1B, CORO2B, STAP1, FZD3, PRR13, DZIP1,
RTL6, ADGRL3, USP16, RHOJ, ZMAT3, SRGAP2B, ABI2, RPL31P9, ZNF532, RPL8, SACS, EIF5A, SNCAIP, PPP4C, PRELID1, SYNPO2, CCDC80, CDH2, ADRM1, CORO1B, CYBA, CAPN1, LMAN2, ANGPTL2, AHCY,
CDH1, PDGFRA, LHFPL6, BMPR2, FBN1, SORBS1, ZFHX4, UBXN2B, POU3F3, PARVA, SPINT2, CYBRD1, RAB25, PYGO1, NPAS3, ANK2, SAMD4A, CHD9, TNNT2, DMD, SACK1H, SHC3, TKT, SMARCD2, DENND5B,
ZNF106, STXBP2, ENPP6, MTND5P6, CLDN7, SLC1A3, DNAJB4, MAP2K6, RPS6KA1, AKT3, FILIP1L, CDH13, KIFC3, FAT4, ARPC1B, ZNF518B, DPYSL2, COL1A2, MRPL12, FERMT2, FBXL7, TALDO1, KANK2, CERS2, IGDCC4,
ESRP2, TYRO3, PMP2, MAP4, NHSL3, EPHA3, FAM181B, ITGB8, LTBP1, RCC2, ANGPTL1, MPPED2, ZNF521, CEP170, JCAD, PTPN21, SLC4A8, PABPC1L2A, ZBTB7B, TSHZ1, SASH1, CCDC88A, EPCAM, RFX4, NFIA,
ST14, CEP112, GUCY1A2, BAZ2B, NPHP3, DAZAP1, LYPLA2, PXDN, FRMD4A, RNF167, BCHE, ARNT2, RECK, CLASP2, CTNND2, MMP16, SSPN, NTM, TTLL12, RBM47, SF3B4, PPFIBP1, CLMP, LRCH2, OLIG2,
UBTFL5, FSTL1, BCAP31, HP1BP3, PPP1CA, RGMA, AKAP6, KATNAL1, CAMSAP2, ASTN2, ZNF436, PHB1, ZDHHC12, FHL1, FAM114A1, DCHS1, FAT3, ERVMER34-1, CDC42BPG, NREP, BAIAP2L1, SRGAP2C, WDFY3, AURKAIP1, PPIF,
CHST3, ZBTB20, PPP6R1, PPP1R21, HNRNPL, SEPTIN2, RPL29, FER, PEAK1, VIM, ASB5, AFF2, RPS2P5, SLC25A10, HSPB3, FNDC5, RPN1, TRIM28, ERP29, NES, RSPRY1, GPM6B, LPAR1, RCC1, C1QBP
